Bifid Nose
Homo sapiens, Rat Genome Database disease ontology annotations

Identifier: DOID:9003807
Synonyms: Bifid Nose, Autosomal Dominant; Bifid Nose, Autosomal Recessive; median cleft of nose; Median fissure of nose
Parent terms: is a nose disease
Evidence codes: EXP inferred from experiment; IAGP association of genotype and phenotype

Genes annotated directly (2):
- FREM1 (FRAS1 related extracellular matrix 1): EXP from CTD PMID:23221805
- GLI2 (GLI family zinc finger 2): IAGP from ClinVar PMID:25741868
